Compounds and their targets, Probes & Drugs
Organism: Homo sapiens

YCN47284: FURIN (biochemical pActivity 4.94)
CHEMBL2179834: FURIN (biochemical pActivity 6.12; cellular pActivity 6.12); PCSK6 (biochemical pActivity 7.62; cellular pActivity 7.62)
US9266828, E: FURIN (biochemical pActivity 6.52)
compound 13 [PMID: 33984473]: FURIN (biochemical pActivity 6.54); REP (biochemical pActivity 7.08)
PD127973: FURIN (biochemical pActivity 7.34)
SSM 3 trifluoroacetate: FURIN (biochemical pActivity 7.92)
US9266828, C: FURIN (biochemical pActivity 8.05)
US9266828, B: FURIN (biochemical pActivity 8.43)
BOS-318: FURIN (biochemical pActivity 8.91)
GSK Furin Inhibitor: FURIN (biochemical pActivity 9.6)
PD128197: FURIN (cellular pActivity 8.82)
MI-1148: FURIN (inhibitor; biochemical pActivity 11.26)
Fusidate Sodium: FUSA (inhibitor; drug target)
PD059735: FUT9 (biochemical pActivity 4.3)
OBETICHOLIC ACID: FXR1 (biochemical pActivity 6.7)
BAY-6035: FYN (biochemical pActivity 5.24); SMYD3 (inhibitor; biochemical pActivity 7.06; cellular pActivity 6.74)
WAY-637493: FYN (biochemical pActivity 5.39)
PD168850: FYN (biochemical pActivity 5.64); SRC (covalent; biochemical pActivity 6.36)
PD218011: FYN (biochemical pActivity 5.66); MKNK1 (biochemical pActivity 5.82)
PD005262: FYN (biochemical pActivity 5.74)
PD168843: FYN (biochemical pActivity 5.92); SRC (covalent; biochemical pActivity 4.79)
PD242972: FYN (biochemical pActivity 6.14)
PD216989: FYN (biochemical pActivity 6.3); LCK (biochemical pActivity 6.62)
PD242321: FYN (biochemical pActivity 6.32)
PD168847: FYN (biochemical pActivity 6.47); SRC (covalent; biochemical pActivity 5.46)
PD061369: FYN (biochemical pActivity 6.48)
CDK8/19i: FYN (biochemical pActivity 6.66)
CMK: FYN (biochemical pActivity 7.0); RPS6KA3 (biochemical pActivity 7.82); VCP (covalent; biochemical pActivity 5.41; cellular pActivity 5.24)
PD004377: FYN (biochemical pActivity 7.09); SRC (inhibitor; covalent; biochemical pActivity 6.9); EGFR (inhibitor)
PD119722: FYN (biochemical pActivity 7.22); LCK (biochemical pActivity 6.66)
Triglyme: FYN (inhibitor)
FzM1: FZD4 (allosteric modulator; biochemical pActivity 6.2)
FzM1.8: FZD4 (allosteric modulator; biochemical pActivity 6.4)
SRI37892: FZD7 (antagonist)
F7H: FZD7 (antagonist; biochemical pActivity 5.9)
PD121323: G6PC1 (biochemical pActivity 5.0)
PD129678: G6PC1 (biochemical pActivity 5.62)
ML086 Analog: G6PD (biochemical pActivity 5.02); TB10.70.5800 (biochemical pActivity 5.27)
G6PDi-1: G6PD (biochemical pActivity 7.16)
HE-2000: G6PD (cellular pActivity 4.68); AR (inhibitor)
